Gene set: maturation of ssu-rrna from tricistronic rrna transcript (ssu-rrna, 5.8s rrna, lsu-rrna)
Species: Homo sapiens
Database: Harmonizome dataset GO Biological Process Annotations
Description: Any process involved in the maturation of a precursor Small SubUnit (SSU) ribosomal RNA (rRNA) molecule into a mature SSU-rRNA molecule from the pre-rRNA molecule originally produced as a tricistronic rRNA transcript that contains the Small Subunit (SSU) rRNA, 5.8S rRNA, and the Large Subunit (LSU) in that order from 5' to 3' along the primary transcript. (Gene Ontology, GO_0000462)
Link: http://amigo.geneontology.org/amigo/term/GO:0000462
Set type: biological process
Association: gene-biological process associations from curated gene annotations
Measurement: association by literature curation

Genes (23):
KRR1, UTP18, TSR2, WDR3, NGDN, UTP20, UTP23, UTP25, RPS24, HEATR1, FCF1, DCAF13, RPS8, BYSL, NOC4L, WDR46, RRP36, UTP3, UTP6, TBL3, RPS19, NOP14, UTP15
